Organism: Bos taurus
Source: Gene Ontology annotations
Aspect: molecular function
Evidence codes: IBA biological aspect of ancestor; IEA electronic annotation; ISS sequence or structural similarity

Genes annotated directly (2):
- TMEM86A (transmembrane protein 86A): enables, IEA; ISS
- TMEM86B (transmembrane protein 86B): enables, IEA; ISS; IBA

GO term: alkenylglycerophosphocholine hydrolase activity
Catalysis of the reaction: H2O + 1-(1-alkenyl)-sn-glycero-3-phosphocholine = L-1-glycero-3-phosphocholine + an aldehyde.
Identifier: GO:0047408
Parent terms: is a ether hydrolase activity
